Organism: Dictyostelium discoideum
Source: Gene Ontology annotations
Aspect: molecular function
Evidence codes: IBA biological aspect of ancestor; IEA electronic annotation

Genes annotated directly (2):
- masA: enables, IEA; IBA
- masB: enables, IBA

GO term: malate synthase activity
Catalysis of the reaction: acetyl-CoA + glyoxylate + H2O = (S)-malate + CoA + H+.
Identifier: GO:0004474
Parent terms: is a acyltransferase activity, acyl groups converted into alkyl on transfer
